# HIF-1 signaling pathway

Organism: Homo sapiens
Source: miEAA, miRPathDB KEGG mature

microRNAs (93):
- hsa-let-7a-5p
- hsa-let-7b-5p
- hsa-let-7c-5p
- hsa-let-7i-5p
- hsa-miR-101-3p
- hsa-miR-106a-5p
- hsa-miR-125a-5p
- hsa-miR-125b-5p
- hsa-miR-126-3p
- hsa-miR-1260b
- hsa-miR-1268a
- hsa-miR-1296-5p
- hsa-miR-1298-5p
- hsa-miR-132-3p
- hsa-miR-133a-3p
- hsa-miR-133b
- hsa-miR-134-5p
- hsa-miR-138-5p
- hsa-miR-139-5p
- hsa-miR-143-3p
- hsa-miR-145-5p
- hsa-miR-146b-5p
- hsa-miR-148a-3p
- hsa-miR-150-3p
- hsa-miR-152-3p
- hsa-miR-1537-5p
- hsa-miR-155-5p
- hsa-miR-15b-5p
- hsa-miR-181a-5p
- hsa-miR-181b-2-3p
- hsa-miR-181b-5p
- hsa-miR-182-5p
- hsa-miR-184
- hsa-miR-193a-5p
- hsa-miR-194-5p
- hsa-miR-196b-3p
- hsa-miR-196b-5p
- hsa-miR-199a-3p
- hsa-miR-199a-5p
- hsa-miR-200b-3p
- hsa-miR-200c-3p
- hsa-miR-202-3p
- hsa-miR-203a-3p
- hsa-miR-206
- hsa-miR-21-5p
- hsa-miR-219a-5p
- hsa-miR-22-3p
- hsa-miR-223-3p
- hsa-miR-224-5p
- hsa-miR-27a-3p
- hsa-miR-29a-3p
- hsa-miR-29b-3p
- hsa-miR-302a-5p
- hsa-miR-34a-3p
- hsa-miR-34a-5p
- hsa-miR-34c-5p
- hsa-miR-3609
- hsa-miR-365a-3p
- hsa-miR-378a-3p
- hsa-miR-422a
- hsa-miR-429
- hsa-miR-433-3p
- hsa-miR-4418
- hsa-miR-448
- hsa-miR-449a
- hsa-miR-451a
- hsa-miR-4717-3p
- hsa-miR-4718
- hsa-miR-486-5p
- hsa-miR-494-3p
- hsa-miR-497-5p
- hsa-miR-4999-5p
- hsa-miR-503-5p
- hsa-miR-509-3-5p
- hsa-miR-509-5p
- hsa-miR-515-3p
- hsa-miR-519e-3p
- hsa-miR-542-3p
- hsa-miR-574-3p
- hsa-miR-585-3p
- hsa-miR-625-3p
- hsa-miR-630
- hsa-miR-6734-3p
- hsa-miR-6803-3p
- hsa-miR-6841-5p
- hsa-miR-7-5p
- hsa-miR-708-5p
- hsa-miR-7151-5p
- hsa-miR-9-3p
- hsa-miR-935
- hsa-miR-96-5p
- hsa-miR-98-5p
- hsa-miR-99b-5p
